Gene set: Pentetic Acid
Species: Homo sapiens
Database: Harmonizome dataset CTD Gene-Chemical Interactions
Description: A pentacarboxylic acid that has formula C14H23N3O10. (Chemical Entities of Biological Interest Ontology, CHEBI_35739)
Link: http://ctdbase.org/detail.go?type=chem&acc=D004369
Set type: chemical
Association: gene-chemical associations by manual literature curation
Measurement: association by literature curation

Genes (9):
- APOA1 (apolipoprotein A1)
- APOA2 (apolipoprotein A2)
- CASP3 (caspase 3)
- CASP9 (caspase 9)
- PARP1 (poly(ADP-ribose) polymerase 1)
- SLC30A1 (solute carrier family 30 member 1)
- SLC39A10 (solute carrier family 39 member 10)
- TP53 (tumor protein p53)
- TXNRD1 (thioredoxin reductase 1)
